tRNA exon ligation
Canis lupus familiaris, Gene Ontology annotations

An RNA exon ligation process that rejoins two exons of a pre-tRNA which has had the intron removed.

Identifier: GO:0000968
Parent terms: is a RNA exon ligation; part of tRNA splicing, via endonucleolytic cleavage and ligation
Aspect: biological process
Evidence codes: IEA electronic annotation

Genes annotated directly (2):
- PYROXD1 (pyridine nucleotide-disulphide oxidoreductase domain 1): involved in, IEA
- TSLIG1 (tRNA splicing ligase complex subunit 1): involved in, IEA
